Organism: Homo sapiens
Source: Gene Ontology annotations
Aspect: biological process
Evidence codes: IMP mutant phenotype

Genes annotated directly (1):
- DAPK2 (death associated protein kinase 2): involved in, IMP PMID:24163421

GO term: positive regulation of eosinophil chemotaxis
Any process that activates or increases the frequency, rate or extent of eosinophil chemotaxis.
Identifier: GO:2000424
Parent terms: is a positive regulation of granulocyte chemotaxis; is a positive regulation of eosinophil migration; is a regulation of eosinophil chemotaxis
Regulates: positively regulates eosinophil chemotaxis
